response to lipid hydroperoxide
Homo sapiens, Gene Ontology annotations

Any process that results in a change in state or activity of a cell or an organism (in terms of movement, secretion, enzyme production, gene expression, etc.) as a result of a lipid hydroperoxide stimulus. Lipid hydroperoxide is the highly reactive primary oxygenated products of polyunsaturated fatty acids.

Identifier: GO:0006982
Synonyms: response to LHPO
Parent terms: is a response to hydroperoxide; is a response to lipid
Child terms with annotated genes: cellular response to lipid hydroperoxide (1)
Aspect: biological process
Evidence codes: IDA direct assay; TAS traceable author statement

Genes annotated directly (2):
- APOA4 (apolipoprotein A4): involved in, IDA PMID:16945374
- GPX3 (glutathione peroxidase 3): involved in, TAS PMID:2491950

Further genes annotated to more specific terms (1):
MGST1
